# BIOCARTA_NOS1_PATHWAY

Organism: Homo sapiens
Source: MSigDB C2, Enrichment Map gene sets

Genes (11):
- GRIN2B (glutamate ionotropic receptor NMDA type subunit 2B)
- PRKACG (protein kinase cAMP-activated catalytic subunit gamma)
- CALM1 (calmodulin 1)
- PRKCA (protein kinase C alpha)
- PRKCB (protein kinase C beta)
- PRKAR1B (protein kinase cAMP-dependent type I regulatory subunit beta)
- PPP3CA (protein phosphatase 3 catalytic subunit alpha)
- PPP3CC (protein phosphatase 3 catalytic subunit gamma)
- PRKAR1A (protein kinase cAMP-dependent type I regulatory subunit alpha)
- DLG4 (discs large MAGUK scaffold protein 4)
- GRIN1 (glutamate ionotropic receptor NMDA type subunit 1)
